# Exfoliation Syndrome

Organism: Homo sapiens
Source: Comparative Toxicogenomics Database

Marker or mechanism genes (6):
- AGPAT1 (1-acylglycerol-3-phosphate O-acyltransferase 1): PMID 28553957
- CACNA1A (calcium voltage-gated channel subunit alpha1 A): PMID 25706626
- LOXL1 (lysyl oxidase like 1): PMID 25706626, 28553957
- POMP (proteasome maturation protein): PMID 28553957
- RBMS3 (RNA binding motif single stranded interacting protein 3): PMID 28553957
- TLCD5 (TLC domain containing 5): PMID 28553957

Identifier: MESH:D017889
